Organism: Homo sapiens
Source: Harmonizome dataset PFOCR Pathway Figure Associations 2024
Set type: pathway
Association: protein-pathway associations extracted from figures in published literature
Measurement: association by literature curation

Genes (8):
- TAB3 (TGF-beta activated kinase 1 (MAP3K7) binding protein 3)
- MYD88 (MYD88 innate immune signal transduction adaptor)
- IRAK4 (interleukin 1 receptor associated kinase 4)
- IRAK3 (interleukin 1 receptor associated kinase 3)
- TRAF6 (TNF receptor associated factor 6)
- TAB2 (TGF-beta activated kinase 1 (MAP3K7) binding protein 2)
- IRAK1 (interleukin 1 receptor associated kinase 1)
- IRAK2 (interleukin 1 receptor associated kinase 2)

Gene list: PMC10296711__F12
Schematic illustration of the IL1-R/TLR/NFKB pathway with emphasis on activation of different NFKB subunits via the IRAK1/TRAF6-mediated pathway (Pathway Figure Optical Character Recognition, )
Study: PMC10296711
Link: https://pfocr.wikipathways.org/figures/PMC10296711__F12.html
